microRNA set: GO0046716 muscle cell homeostasis
Species: Homo sapiens
Database: miEAA, miRWalk GO mature

microRNAs (43):
- hsa-let-7b-5p
- hsa-miR-1-3p
- hsa-miR-106b-3p
- hsa-miR-106b-5p
- hsa-miR-107
- hsa-miR-10b-5p
- hsa-miR-122-5p
- hsa-miR-1260b
- hsa-miR-1301-3p
- hsa-miR-135a-5p
- hsa-miR-135b-5p
- hsa-miR-138-5p
- hsa-miR-148a-3p
- hsa-miR-155-5p
- hsa-miR-186-5p
- hsa-miR-18a-3p
- hsa-miR-18a-5p
- hsa-miR-192-5p
- hsa-miR-196b-5p
- hsa-miR-197-3p
- hsa-miR-199b-5p
- hsa-miR-20a-5p
- hsa-miR-20b-5p
- hsa-miR-21-5p
- hsa-miR-210-3p
- hsa-miR-215-5p
- hsa-miR-23b-3p
- hsa-miR-26b-5p
- hsa-miR-27a-3p
- hsa-miR-320a-3p
- hsa-miR-324-3p
- hsa-miR-324-5p
- hsa-miR-331-3p
- hsa-miR-33a-5p
- hsa-miR-377-3p
- hsa-miR-378a-3p
- hsa-miR-424-5p
- hsa-miR-484
- hsa-miR-519c-3p
- hsa-miR-615-3p
- hsa-miR-877-5p
- hsa-miR-92a-3p
- hsa-miR-92b-3p
